Organism: Homo sapiens
Source: Harmonizome dataset Pathway Commons Protein-Protein Interactions
Set type: interacting protein
Association: protein-protein associations from low-throughput or high-throughput protein-protein interaction data
Measurement: association by data aggregation

Genes (1131):
AARS1 ABCE1 ABI1 ABR ACAP2 ACAT1 ACO2 ACP1 ACSF2 ACSM3 ACTC1 ACTN4 ACTR2 ACTR3 ADAMTSL4 ADRM1 AFDN AFTPH AGFG1 AGK AIMP2 AK2 AKR7A2 AKT1 AKT2
AKT3 ALDH18A1 ALDOA ALYREF ANAPC7 ANKFY1 ANKHD1 ANKMY2 ANKRD17 ANP32B ANXA1 ANXA2 ANXA6 ANXA9 AP1S1 AP2A1 AP2A2 AP2B1 AP2M1 AP2S1 AP3B1 AP3D1 AP3M1 AP3S1 APOE
APP APPL2 APRT ARAF ARAP1 ARAP3 ARCN1 ARF1 ARF5 ARF6 ARFGEF1 ARFGEF2 ARFRP1 ARHGAP1 ARHGAP17 ARHGAP18 ARHGAP8 ARHGEF1 ARHGEF10L ARHGEF2 ARHGEF26 ARL15 ARL2 ARL5A ARL6IP1
ARL8B ARPC3 ARPC4 ASNS ATAD3A ATG3 ATP5F1A ATP5F1B ATP5F1C ATP5ME ATP5PO ATP6V0C ATP6V1A ATP6V1B2 ATP6V1C2 ATP6V1D ATP6V1E1 ATP6V1H ATR ATXN2L BAIAP2 BCAP31 BCR BIN1 BLOC1S1
BLOC1S2 BLOC1S4 BLVRB BNIP1 BOLA2 BUB3 BYSL CAB39 CACYBP CAD CALM1 CALR CAPN1 CAPNS1 CAPRIN1 CAPZA1 CAPZB CASK CBL CBX3 CCAR1 CCR5 CCT2 CCT3 CCT4
CCT5 CCT6A CCT7 CCT8 CD247 CD2AP CDC23 CDC42 CDC42BPB CDC42BPG CDC42SE2 CDIPT CDK1 CDK11A CDK5 CFL1 CHCHD3 CHD4 CHEK1 CHMP2A CHMP4B CHMP6 CHP1 CIB1 CIRBP
CISD2 CKAP5 CLASP2 CLCN7 CLIC1 CLN5 CLPB CLTA CLTC CNBP CNOT1 COASY COG3 COG4 COG5 COPA COPB1 COPB2 COPE COPZ1 CORO1C CPAP CPLX1 CPSF7 CREBBP
CRK CRKL CSE1L CSF2 CSF2RA CSF2RB CSH1 CSNK1A1 CSNK1A1L CSNK1D CSNK2A2 CSNK2B CTLA4 CTSA CTSD CTSH CUX1 CXCL12 CXCR4 CYCS DARS1 DAZAP1 DBN1 DCTN2 DDOST
DDX1 DDX17 DDX18 DDX21 DDX39B DDX3X DDX42 DDX5 DDX6 DECR1 DGKQ DHX15 DHX16 DHX30 DIAPH1 DIMT1 DMRTA1 DNAJA3 DNAJC7 DNM1L DNM2 DNMT1 DOCK1 DOCK5 DOP1B
DPP9 DRG1 DTNBP1 DUSP3 DYNC1H1 DYNC1I2 DYNC1LI1 DYNC1LI2 DYNLL1 DYNLRB1 EBNA1BP2 ECSIT EDC4 EEF1B2 EEF1D EEF1E1 EEF2 EFTUD2 EGFR EHD1 EHD4 EIF2S1 EIF3A EIF3B EIF3C
EIF3D EIF3E EIF3I EIF3K EIF3L EIF4A1 EIF4A3 EIF4E EIF4G1 EIF4G2 EIF4H EIF6 ELAVL1 ELMO3 ELP2 EMD ENO1 EP300 EPB41L2 EPB41L5 EPHB2 EPN1 EPO EPOR EPRS1
EPS15 EPS15L1 ERBB3 ERBB4 ERBIN ERGIC1 ERGIC2 ERLIN1 ERLIN2 ESD ESYT1 ETF1 ETS1 ETS2 EXOC1 EXOC2 EXOC3 EXOC4 EXOC5 EXOC6 EXOC7 EXOC8 EXPH5 FARSB FASN
FBL FERMT1 FERMT3 FGD3 FGD4 FGF23 FGFR1OP2 FGFR2 FGFR3 FIG4 FKBP4 FLII FLNA FLNB FLNC FLOT1 FNBP1L FSCN1 FUBP1 FUBP3 FUS FYN G3BP1 GADD45GIP1 GALC
GALK1 GANAB GAPDH GAPVD1 GART GBA1 GBF1 GDI2 GH1 GH2 GHR GLRX3 GM2A GMPS GNA11 GNAI3 GNAQ GNB1 GNB1L GOLGA7 GOLIM4 GOLPH3 GOLPH3L GOLT1B GOPC
GOSR1 GOSR2 GP1BB GPRC5A GRB2 GRTP1 GSK3B GSTK1 GSTP1 GTF2B GTPBP1 GTPBP4 H1-4 H1-5 H2BC11 H2BC13 H3-4 H4C6 HAUS1 HAUS3 HAX1 HBA2 HBE1 HBG1 HBG2
HBZ HCK HEATR1 HGS HIP1 HIP1R HK2 HLA-B HMGA1 HMGB1 HMGB2 HNRNPA0 HNRNPA1 HNRNPA2B1 HNRNPA3 HNRNPAB HNRNPC HNRNPD HNRNPDL HNRNPF HNRNPH1 HNRNPH3 HNRNPK HNRNPL HNRNPM
HNRNPR HNRNPU HOOK1 HOOK2 HP1BP3 HRAS HSD17B10 HSP90AA1 HSP90AB1 HSPA1B HSPA5 HSPA8 HSPA9 HSPB1 HSPD1 HSPE1 HTT IARS1 IGF2BP1 IGF2BP2 IGF2R IGHG1 IL15 IL2 IL2RA
IL2RB IL2RG IL3 IL3RA IL4 IL4R IL5 IL5RA IL7R ILF2 ILF3 ILK IMMT INPPL1 INSR IPO5 IPO7 IQGAP1 IRF9 IST1 ITGA4 ITGA5 ITGB1 ITPK1 ITSN2
JAK1 JAK2 JAK3 KHDRBS1 KHSRP KIDINS220 KIF11 KIF2C KIF5B KIT KITLG KLC1 KLC2 KLC4 KNTC1 KPNA2 KPNB1 KRT1 KRT10 KRT16 KRT18 KRT19 KRT2 KRT6A KRT8
KRT9 LAMP1 LAMP2 LAMTOR3 LANCL1 LARP1 LARS1 LCK LDHA LDHB LEMD3 LEP LEPR LGALS1 LIN7C LMNA LMNB1 LONP1 LRBA LRPPRC LRRC59 LSG1 LSM3 LYN LYPLA1
LYPLA2 MACF1 MACROD1 MACROH2A1 MAD2L1 MAP1S MAP2K2 MAP2K3 MAP2K4 MAP4 MAPK1 MAPK13 MAPK14 MAPK15 MAPK3 MAPK6 MAPK7 MAPK8 MAPKAPK2 MAPRE1 MARS1 MATR3 MBNL1 MCM2 MCM3
MCM4 MCM5 MCM6 MCM7 MDH2 MDN1 MEMO1 MIF MOB1B MON2 MOSPD2 MRAS MRPL19 MRPL43 MRPS23 MRTO4 MSI2 MSN MTHFD1 MTOR MTREX MVB12A MVP MYBBP1A MYH10
MYH9 MYL12B MYL4 MYL6 MYO18A MYO6 MYOF NAA15 NAA38 NAAA NACA NAGLU NAPA NAPG NAT10 NCAPG NCOR2 NCSTN NDUFA2 NDUFS1 NDUFS3 NEDD1 NEK6 NEK9 NEU1
NF1 NF2 NIBAN2 NIF3L1 NKIRAS2 NMI NONO NPM1 NQO1 NR3C1 NRAS NRG1 NSF NSUN2 NTPCR NUCLEOLIN NUDC NUDT21 NUP155 NUP188 NUP205 NUP210 NUP214 NUP93 OSBP
OSBPL11 OSBPL3 OSBPL8 OXSR1 PABPC1 PABPC4 PACSIN2 PAFAH1B3 PAICS PARP1 PCBP1 PCBP2 PCM1 PCMT1 PCTP PCYOX1 PDCD10 PDCD4 PDCD6 PDCD6IP PDGFB PDGFRA PDGFRB PDHA1 PDS5A
PDS5B PDZD8 PES1 PFDN2 PFKL PFKP PFN1 PGAM5 PGR PHB1 PHB2 PHF5A PHLDA2 PHLDA3 PI4KA PIAS1 PIAS2 PIAS3 PICALM PICK1 PIK3R1 PIK3R2 PIK3R4 PIN1 PITPNA
PITPNM1 PKM PLA2G4A PLEC PLEK2 PLEKHA1 PLEKHF2 PLIN3 PMF1 PMVK PNP POU2F1 PPA1 PPIA PPID PPIH PPIL1 PPM1B PPP1CA PPP1CB PPP2CA PPP2R1A PPP2R1B PPP2R2A PPT1
PRDX1 PRDX2 PRDX3 PRDX6 PRKAA1 PRKAB1 PRKAG1 PRKAR2A PRKCA PRKCB PRKCD PRKCE PRKCG PRKCH PRKCI PRKCQ PRKCZ PRKD1 PRKD2 PRKD3 PRKDC PRL PRLR PRMT5 PRPF3
PRRC2C PSAP PSEN1 PSMA1 PSMA3 PSMA4 PSMA5 PSMA6 PSMA7 PSMB1 PSMB2 PSMB6 PSMC5 PSMC6 PSMD11 PSMD12 PSMD13 PSMD2 PSMD3 PSMD9 PSME3 PTBP1 PTGES3 PTK2 PTK2B
PTK6 PTP4A1 PTPN1 PTPN11 PTPN2 PTPN23 PTPN6 PTPN9 PTPRC PUM1 PYCR1 PYCR2 QARS QKI RAB10 RAB13 RAB18 RAB1A RAB1B RAB20 RAB21 RAB25 RAB2A RAB35 RAB3GAP2
RAB43 RAB5A RAB5B RAB5C RAB7A RAB8A RAB9A RABL2A RAC1 RAC2 RACGAP1 RACK1 RALA RALB RALY RAN RANBP1 RANGAP1 RAP1A RAP1B RAP1GDS1 RAP2B RARA RARS1 RAVER1
RB1 RBM14 RBM3 RBM4 RBMX RBX1 RCC1 RCC2 REPS1 RFC4 RHEB RHOA RHOF RHOG RHOT1 RHOT2 RIC8A RIN1 RINT1 RMC1 RMND1 ROCK1 RPA1 RPL10 RPL10A
RPL11 RPL12 RPL13 RPL13A RPL14 RPL15 RPL17 RPL18 RPL18A RPL19 RPL21 RPL22 RPL23 RPL23A RPL24 RPL26 RPL27A RPL28 RPL3 RPL30 RPL31 RPL35 RPL36 RPL38 RPL4
RPL5 RPL6 RPL7 RPL7A RPL8 RPLP0 RPN1 RPRD1A RPRD1B RPS10 RPS11 RPS13 RPS14 RPS15A RPS16 RPS18 RPS19 RPS2 RPS20 RPS21 RPS23 RPS24 RPS25 RPS27 RPS28
RPS3 RPS3A RPS4X RPS5 RPS6 RPS6KA1 RPS6KA3 RPS6KA4 RPS6KA5 RPS7 RPS8 RPS9 RPSA RRAS RRAS2 RSL1D1 RSU1 RUFY1 RUVBL2 S100A7 S100A8 SACM1L SAR1B SARS1 SART3
SCAMP1 SCAMP2 SCAMP3 SCAMP4 SCAP SCARB2 SCFD2 SCRIB SCYL1 SDCBP SDF4 SDHA SDHB SEC22B SEC24C SEC31A SEC61A1 SEC61B SEC61G SEL1L SELENBP1 SEPTIN10 SEPTIN11 SEPTIN2 SEPTIN7
SEPTIN8 SEPTIN9 SERTAD1 SF1 SF3B3 SFPQ SFT2D2 SGK3 SH2D3A SH3BP1 SH3GL2 SH3GLB1 SH3GLB2 SHC1 SHD SIGMAR1 SKP1 SLC25A5 SLC2A1 SLC30A9 SLIRP SMAD2 SMAD4 SMARCA5 SMC1A
SMC3 SMC4 SMCHD1 SNAP23 SNAP29 SNAPIN SND1 SNF8 SNRNP200 SNRNP70 SNRPA1 SNRPD1 SNRPD2 SNRPD3 SNRPF SNTB2 SNU13 SNX1 SNX12 SNX13 SNX14 SNX15 SNX17 SNX2 SNX27
SNX3 SNX4 SNX5 SNX6 SNX7 SNX8 SNX9 SOCS1 SOCS3 SPC25 SRC SRI SRM SRP14 SRP9 SRSF1 SRSF6 SRSF9 SSRP1 STAM STAP2 STARD7 STAT1 STAT3 STAT5A
STAT6 STEAP3 STIP1 STK38 STK39 STMN1 STOM STOML2 STON2 STRAP STX12 STX17 STX18 STX3 STX4 STX5 STX7 STXBP2 STXBP3 SURF2 SYK SYNCRIP SYNJ2BP TAGLN2 TALDO1
TAOK1 TAOK3 TAP1 TAP2 TARDBP TARS1 TBC1D1 TBC1D10B TBC1D15 TBC1D17 TBC1D4 TBC1D9B TCERG1 TCP1 TEK TELO2 TFAM TFG TFRC TGFBRAP1 THOC2 TIA1 TIAL1 TJP2 TLN1
TM9SF1 TMED1 TMPO TNFAIP8 TNK1 TNPO1 TOM1L1 TOMM34 TOP1 TOP2A TPR TRAP1 TRAPPC3 TRAPPC4 TRAPPC5 TRIM28 TSC1 TSG101 TTC19 TTC9C TTI1 TTLL12 TUBB TUBB4B TUBB6
TUBGCP2 TUFM TXLNA TXN TYMS U2AF2 UBAP2L UBC UBE2M UBE2N UBE2NL UBL5 UBR4 UCK2 UNC93B1 UPF1 URGCP USE1 USO1 USP9X UTP18 VAC14 VAMP3 VAMP8 VAPA
VAPB VARS1 VASP VCAM1 VCL VCP VDAC1 VDAC2 VIM VPS11 VPS16 VPS18 VPS25 VPS26A VPS28 VPS29 VPS33A VPS33B VPS35 VPS36 VPS37B VPS39 VPS45 VPS51 VPS52
VRK1 VTA1 WASH2P WASHC4 WASHC5 WDFY1 WDFY3 WDR36 WLS XPO1 XPO4 XPO5 XPO7 XPOT XRCC5 XRCC6 YARS1 YBX1 YES1 YIF1A YKT6 YTHDF2 YWHAB YWHAE YWHAG
YWHAZ ZFPL1 ZMYM2 ZW10 ZWILCH ZYX

Gene set: STAT5B
signal transducer and activator of transcription 5B. The protein encoded by this gene is a member of the STAT family of transcription factors. In response to cytokines and growth factors, STAT family members are phosphorylated by the receptor associated kinases, and then form homo- or heterodimers that translocate to the cell nucleus where they act as transcription activators. This protein mediates the signal transduction triggered by various cell ligands, such as IL2, IL4, CSF1, and different growth hormones. It has been shown to be involved in diverse biological processes, such as TCR signaling, apoptosis, adult mammary gland development, and sexual dimorphism of liver gene expression. This gene was found to fuse to retinoic acid receptor-alpha (RARA) gene in a small subset of acute promyelocytic leukemias (APLL). The dysregulation of the signaling pathways mediated by this protein may be the cause of the APLL. [provided by RefSeq, Jul 2008] (NCBI Entrez Gene Database, 6777)
Link: http://www.ncbi.nlm.nih.gov/gene/6777
